Organism: Mus musculus
Source: Gene Ontology annotations
Aspect: biological process
Evidence codes: IBA biological aspect of ancestor; IEA electronic annotation; IMP mutant phenotype; ISO sequence orthology; TAS traceable author statement

Genes annotated directly (6):
- Asph (aspartate-beta-hydroxylase): involved in, ISO
- Irag1 (inositol 1,4,5-triphosphate receptor associated 1): acts upstream of or within, IMP (occurs in aorta smooth muscle) PMID:15483626; IMP (occurs in intestine smooth muscle) PMID:15483626
- Mtmr14 (myotubularin related protein 14): involved in, IBA; IEA
- Pik3c2b (phosphatidylinositol-4-phosphate 3-kinase catalytic subunit type 2 beta): involved in, IBA; IEA
- Ptafr (platelet-activating factor receptor): involved in, ISO
- Synj1 (synaptojanin 1): acts upstream of or within, TAS PMID:10773674

Genes annotated directly: involved in, IBA (19):
Plcb2, Pik3cb, Pi4kb, Pik3ca, Pi4ka, Plcl1, Plch1, Pik3c2a, Plcb3, Pik3c2g, Pik3c3, Plch2, Plce1, Plcb1, Pik3cg, Plcg2, Plcg1, Plcl2, Pik3cd

GO term: phosphatidylinositol-mediated signaling
The series of molecular signals in which a cell uses a phosphatidylinositol-mediated signaling to convert a signal into a response. Phosphatidylinositols include phosphatidylinositol (PtdIns) and its phosphorylated derivatives.
Identifier: GO:0048015
Synonyms: phosphatidylinositol-mediated signal transduction; phosphatidylinositol-mediated signalling; phosphoinositide-mediated signaling; phosphoinositide-mediated signalling
Parent terms: is a intracellular signal transduction
